# rno-miR-551b-5p

Organism: Rattus norvegicus
Source: miRDB v6.0
Method: targets predicted by MirTarget, scored from 50 to 100; a score above 80 is most likely real

Predicted targets, score 80 to 90 (95):
- Pfkfb2 (6-phosphofructo-2-kinase/fructose-2,6-biphosphatase 2)
- Glra2 (glycine receptor, alpha 2)
- Six1 (SIX homeobox 1)
- Rab11a (RAB11a, member RAS oncogene family)
- Pcdh9 (protocadherin 9)
- Agap1 (ArfGAP with GTPase domain, ankyrin repeat and PH domain 1)
- Rdx (radixin)
- Zeb1 (zinc finger E-box binding homeobox 1)
- Elapor2 (endosome-lysosome associated apoptosis and autophagy regulator family member 2)
- Mgat4b (alpha-1,3-mannosyl-glycoprotein 4-beta-N-acetylglucosaminyltransferase B)
- Pou1f1 (POU class 1 homeobox 1)
- Clock (clock circadian regulator)
- Tnn (tenascin N)
- Gipc2 (GIPC PDZ domain containing family, member 2)
- Rnd3 (Rho family GTPase 3)
- Ythdf3 (YTH N6-methyladenosine RNA binding protein F3)
- Hook1 (hook microtubule-tethering protein 1)
- Nemp1 (nuclear envelope integral membrane protein 1)
- Morc2 (MORC family CW-type zinc finger 2)
- Dctd (dCMP deaminase)
- Lurap1l (leucine rich adaptor protein 1-like)
- Fgfr2 (fibroblast growth factor receptor 2)
- Ints14 (integrator complex subunit 14)
- Matr3 (matrin 3)
- Hsd3b3 (hydroxy-delta-5-steroid dehydrogenase, 3 beta- and steroid delta-isomerase 3)
- Lnx2 (ligand of numb-protein X 2)
- Gpr45 (G protein-coupled receptor 45)
- Phc3 (polyhomeotic homolog 3)
- Tmod3 (tropomodulin 3)
- Terb2 (telomere repeat binding bouquet formation protein 2)
- Kcnj6 (potassium inwardly-rectifying channel, subfamily J, member 6)
- Spire1 (spire-type actin nucleation factor 1)
- Cul3 (cullin 3)
- Abca5 (ATP binding cassette subfamily A member 5)
- Nln (neurolysin)
- Naa50 (N(alpha)-acetyltransferase 50, NatE catalytic subunit)
- Rbm12 (RNA binding motif protein 12)
- Nsmce3 (NSE3 component of SMC5/6 complex)
- Cpox (coproporphyrinogen oxidase)
- Cdc14a (cell division cycle 14A)
- Kcnc1 (potassium voltage-gated channel subfamily C member 1)
- Marchf6 (membrane associated ring-CH-type finger 6)
- Eny2 (ENY2, transcription and export complex 2 subunit)
- Mrps14 (mitochondrial ribosomal protein S14)
- Plpp1 (phospholipid phosphatase 1)
- Ggct (gamma-glutamyl cyclotransferase)
- Ugdh (UDP-glucose 6-dehydrogenase)
- Cenpk (centromere protein K)
- Dkk1 (dickkopf WNT signaling pathway inhibitor 1)
- Phf8l (PHD finger protein 8 like)
- Tmem47 (transmembrane protein 47)
- Mex3c (mex-3 RNA binding family member C)
- Ube2g1 (ubiquitin-conjugating enzyme E2G 1)
- Kcnj3 (potassium inwardly-rectifying channel, subfamily J, member 3)
- Itga4 (integrin subunit alpha 4)
- Mtss1 (MTSS I-BAR domain containing 1)
- Eeig2 (EEIG family member 2)
- Fat1 (FAT atypical cadherin 1)
- Fnip1 (folliculin interacting protein 1)
- Adarb1 (adenosine deaminase, RNA-specific, B1)
- Ppm1b (protein phosphatase, Mg2+/Mn2+ dependent, 1B)
- Nars2 (asparaginyl-tRNA synthetase 2, mitochondrial)
- Crebbp (CREB binding lysine acetyltransferase)
- Zbtb6 (zinc finger and BTB domain containing 6)
- Eif1ax (eukaryotic translation initiation factor 1A, X-linked)
- Ifi44 (interferon-induced protein 44)
- Cipc (CLOCK-interacting pacemaker)
- Pwwp3b (PWWP domain containing 3B)
- Sesn3 (sestrin 3)
- Nr3c1 (nuclear receptor subfamily 3, group C, member 1)
- Ccl3 (C-C motif chemokine ligand 3)
- Nup93 (nucleoporin 93)
- Aff4 (ALF transcription elongation factor 4)
- Pxn (paxillin)
- Cdkn2c (cyclin-dependent kinase inhibitor 2C)
- Pde1c (phosphodiesterase 1C)
- Rab18 (RAB18, member RAS oncogene family)
- Bsn (bassoon (presynaptic cytomatrix protein))
- Spg7 (SPG7 matrix AAA peptidase subunit, paraplegin)
- Zfp655 (zinc finger protein 655)
- Mycn (MYCN proto-oncogene, bHLH transcription factor)
- Myo1d (myosin ID)
- Ugt2b7 (UDP glucuronosyltransferase family 2 member B7)
- Samd5 (sterile alpha motif domain containing 5)
- Rap2c (RAP2C, member of RAS oncogene family)
- Inpp5a (inositol polyphosphate-5-phosphatase A)
- Cpsf6 (cleavage and polyadenylation specific factor 6)
- Gk (glycerol kinase)
- Klf11 (KLF transcription factor 11)
- Elf2 (E74 like ETS transcription factor 2)
- Serp1 (stress-associated endoplasmic reticulum protein 1)
- Srsf6 (serine and arginine rich splicing factor 6)
- Arl6ip1 (ARL6 interacting reticulophagy regulator 1)
- Nfs1 (NFS1 cysteine desulfurase)
- Gosr1 (golgi SNAP receptor complex member 1)

Predicted targets, score 90 to 100 (59):
- Gpm6a (glycoprotein m6a)
- Mob1b (MOB kinase activator 1B)
- Rag1 (recombination activating 1)
- Tcea1 (transcription elongation factor A1)
- Igf2r (insulin-like growth factor 2 receptor)
- Tafa4 (TAFA chemokine like family member 4)
- Pah (phenylalanine hydroxylase)
- Birc6 (baculoviral IAP repeat-containing 6)
- Man1a1 (mannosidase, alpha, class 1A, member 1)
- Kdm5a (lysine demethylase 5A)
- Ube2d3 (ubiquitin-conjugating enzyme E2D 3)
- Snx27 (sorting nexin 27)
- Nsl1 (NSL1 component of MIS12 kinetochore complex)
- Nova1 (NOVA alternative splicing regulator 1)
- Klhl28 (kelch-like family member 28)
- Dcaf10 (DDB1 and CUL4 associated factor 10)
- Cacybp (calcyclin binding protein)
- Septin2 (septin 2)
- Plcxd2 (phosphatidylinositol-specific phospholipase C, X domain containing 2)
- Jakmip2 (janus kinase and microtubule interacting protein 2)
- Otud7b (OTU deubiquitinase 7B)
- Gfpt1 (glutamine fructose-6-phosphate transaminase 1)
- Cmtr2 (cap methyltransferase 2)
- Zfp518a (zinc finger protein 518A)
- Nalcn (sodium leak channel, non-selective)
- Luc7l2 (LUC7 pre-mRNA splicing factor like 2)
- F13b (coagulation factor XIII B chain)
- Idi1 (isopentenyl-diphosphate delta isomerase 1)
- Jag1 (jagged canonical Notch ligand 1)
- Pex3 (peroxisomal biogenesis factor 3)
- Taf5 (TATA-box binding protein associated factor 5)
- Rbbp8 (RB binding protein 8, endonuclease)
- Rnf138 (ring finger protein 138)
- Ptpn4 (protein tyrosine phosphatase, non-receptor type 4)
- Elavl1 (ELAV like RNA binding protein 1)
- Smarca5 (SNF2 related chromatin remodeling ATPase 5)
- Adnp2 (ADNP homeobox 2)
- Zc3hav1 (zinc finger CCCH-type containing, antiviral 1)
- Ttpa (alpha tocopherol transfer protein)
- Prr16 (proline rich 16)
- Rfx7 (regulatory factor X, 7)
- Vsnl1 (visinin-like 1)
- Phlpp1 (PH domain and leucine rich repeat protein phosphatase 1)
- Rad17 (RAD17 checkpoint clamp loader component)
- Strbp (spermatid perinuclear RNA binding protein)
- Dtwd2 (DTW motif tRNA-uridine aminocarboxypropyltransferase 2)
- Csnk1g3 (casein kinase 1, gamma 3)
- Mylk (myosin light chain kinase)
- Fam120a (family with sequence similarity 120 member A)
- Klhl5 (kelch-like family member 5)
- Atoh1 (atonal bHLH transcription factor 1)
- Kcna2 (potassium voltage-gated channel subfamily A member 2)
- Usp9x (ubiquitin specific peptidase 9, X-linked)
- Cdyl2 (chromodomain Y-like 2)
- Samd4a (sterile alpha motif domain containing 4A)
- Ripk2 (receptor-interacting serine-threonine kinase 2)
- Klrd1 (killer cell lectin like receptor D1)
- Pcdh17 (protocadherin 17)
- Dbt (dihydrolipoamide branched chain transacylase E2)

Transcript models since retired from RefSeq, score 80 or more (2):
NM_001107868, NM_001108182
